# RMHL

Organism: Caenorhabditis elegans
Source: WormBase anatomy annotations

Ring motor neuron/interneuron

Genes expressed here (16):
- C35E7.11 (Glutamic acid-rich protein-like): WBPaper00024994
- ceh-32 (Homeobox protein ceh-32): WBPaper00060123 | enriched, WBPaper00065841
- cho-1 (High-affinity choline transporter 1): WBPaper00049020
- dop-6 (G-protein coupled receptors family 1 profile domain-containing protein): WBPaper00060815
- flp-32 (FMRF-Like Peptide): WBPaper00060815 | enriched, WBPaper00065841
- lgc-54 (Ligand-Gated ion Channel): WBPaper00061787 | enriched, WBPaper00065841
- lgc-56 (Ligand-Gated ion Channel;Ligand-gated ion channel 50): WBPaper00060815
- lim-4 (LIM/homeobox protein lim-4): WBPaper00060123 | enriched, WBPaper00065841
- lin-41 (Protein lin-41): WBPaper00061922
- mpz-1 (PDZ domain-containing protein): WBPaper00028370
- sem-2 (Transcription factor sem-2): WBPaper00047042 | enriched, WBPaper00065841
- ser-1 (G-protein coupled receptors family 1 profile domain-containing protein): WBPaper00028370 | enriched, WBPaper00065841
- unc-17 (Vesicular acetylcholine transporter unc-17): WBPaper00049020
- unc-42 (Homeobox protein unc-42): WBPaper00060123; WBPaper00061549 | enriched, WBPaper00065841
- unc-47 (Vesicular GABA transporter): WBPaper00050266
- zag-1 (Zinc finger E-box-binding homeobox protein zag-1): WBPaper00055360

Genes expressed here: WBPaper00060123 (14):
ceh-100, ceh-21, ceh-30, ceh-38, ceh-39, ceh-41, ceh-44, ceh-48, ceh-58, ceh-74, ceh-82, ceh-88, ceh-89, zfh-2

Genes expressed here: enriched, WBPaper00065841 (193):
hsp-70, qui-1, Y43F8B.11, nmur-1, sto-6, W01A11.7, ins-17, T15B7.1, C15C8.5, F07H5.7, kqt-3, ten-1, srsx-16, C23H3.9, C39D10.11, snet-1, F59A6.2, D1014.2, K06A4.2, T03G11.10, AH9.6, ins-18, sep-1, C14A11.5, F14D7.4,
F59A7.14, neto-1, cfz-2, D1014.13, F35C5.4, ubc-17, ZK265.7, sol-2, amt-3, nssp-66, T08G11.3, F49E10.4, twk-47, ugt-50, dmsr-7, T05H10.8, T28A11.17, ugt-57, lgc-10, sfxn-1.1, die-1, AH9.4, frpr-15, npr-18, nssp-80,
glr-2, C04C3.6, cpt-5, mgl-1, iglr-3, nlp-64, C39B5.5, nhr-71, F57B1.5, npr-4, daf-38, unc-55, Y54G2A.16, C25H3.15, rnp-9, egl-13, C26C6.4, B0280.2, nlp-47, F35C5.3, egl-36, srsy-2, ilys-4, nssp-19, madd-4,
F46B6.2, F56A11.4, sru-26, R12G8.1, K10C9.1, nssp-18, F07A5.4, F27C1.11, acbp-7, F59A7.5, flp-21, ZC266.1, F47B10.8, ZK909.6, nlp-21, T05E7.4, elo-4, lron-5, lgc-57, 2L52.1, flp-4, Y22D7AR.3, kcnl-2, fkh-10, F36G3.1,
cyp-23A1, nssp-41, Y22D7AL.16, gpa-14, dma-1, maf-1, F32B4.5, glb-21, zmp-6, T21C9.11, unc-77, hpo-34, zig-5, sox-3, F32D8.15, npr-37, npr-8, Y38H6A.5, T01B10.5, lurp-1, cal-7, mec-10, ZK813.4, T05C12.11, aqp-4,
F32H5.4, nssp-73, npr-17, pde-3, nssp-32, sprr-1, F02A9.1, C34B4.3, acr-11, dmsr-3, srd-39, fmi-1, C54E10.7, W04G3.13, dop-4, pxn-2, lron-13, oct-2, F54F12.2, hot-3, nlp-50, npr-25, F02A9.7, lyst-1, C55B6.5,
nssp-56, frpr-9, H14E04.3, F22B7.1, gap-1, gnrr-5, R01E6.7, F57H12.5, K06B4.4, D1081.4, C16B8.4, molo-1, glr-5, nlp-101, nssp-33, skr-21, shw-1, B0207.7, lgc-53, glb-30, best-23, Y18H1A.18, C54E10.3, ttx-1, ser-3,
teg-4, tkr-1, pdf-1, F20D6.8, kcnl-1, M03F8.6, gogo-1, nssp-72, F55C12.4, nstp-1, mgl-2, R11F4.2, R105.1, sulp-1, glb-29, C32F10.4, kcnl-3, F54B11.11

Identifier: WBbt:0005011
Parent terms: is a head neuron; is a RMH; part of ventral ganglion (ant)
